PMC8494226-supp Gr.271205.120 Supplementary Table S2.xlsx-DEGs Of Pa03c data-Down APEX1 Kd Vs Control
Homo sapiens, Enrichr library Rummagene signatures

Study: PMC8494226
Set type: gene sets mined from supplementary tables of open-access papers
Resource: https://rummagene.com/

Labelled down (403):
RUNX1, UBC, NNT, SRI, GALM, RHOA, RPL22L1, POLR1H, NKAP, G3BP1, PALS1, MARCHF5, MAT2B, ALS2CL, DUSP1, S100A16, RPL3, KPNA2, ATMIN, ELL2, QRSL1, TM9SF4, MRPL12, DNAJB11, SELENOT,
H2AJ, YIPF4, CDC42EP4, SAT1, MAP7D1, ATXN2L, BAZ2B, CASP5, CIB1, MRPS16, DVL1, TMOD3, CHUK, PSMC5, FLII, GFPT1, DUT, KLK10, TRIM16L, HSPBP1, LRRFIP1, MET, LY6D, RPS6KB2, SSNA1,
TUT1, SLC30A4, SULT2B1, PLPP2, ERRFI1, TOMM22, ICMT, SPTLC2, PPP1R2P1, PHLDA2, PEDS1-UBE2V1, PFKL, CAPG, DTX2, PALB2, ERCC4, MISP, MSLN, CDK5, AIFM2, ACTR2, GPT2, TALDO1, PGLS, SLC75A1,
NR4A2, DVL1P1, BRMS1, RRP7BP, NUDT22, TUBA1C, SEPHS2, BAG1, ALDH9A1, PPP1R2B, EIF4A1, DPP3, CNPPD1, EEF1A1, KLF6, RANBP9, AKAP8, HEXIM1, IDS, POMP, HIPK2, ASL, ELF3, LARP1, TRAF4,
UQCRC1, MED15, PIK3CA, CETN3, STRAP, SNF8, BRD2, COP1, CHMP4BP1, MTLN, UBXN1, GTF2F2, POR, MLST8, ABL2, FBL, NDUFC2-KCTD14, SCRN1, ATG13, USE1, ENTPD5, IRGQ, NCOA1, CHCHD2, DDOST,
WBP4, DHRSX, TRIM16, GET3, AKAP8L, IFI27, BCL2L11, TXNDC11, PRXL2A, LAS1L, SNX25, KRT8, RPL8, TMC4, GAPVD1, RFK, RAB3D, TBCD, FOSB, GOLGA1, HNRNPK, FASTKD4, NCOA4, IQANK1, NOC2L,
HNRNPAB, NHSL3, SELENOM, IFI27L1, TEX261, ACTG1, SSH3, COMT, PTS, MYADM, BNIP3, TRA2B, TRIB1, TMEM256, IER5, DDAH2, MTO1, BCKDHB, RABAC1, UNC93B1, MLF2, TRPT1, PSMA2, PTAR1, H1-0,
TARS1, BAG5, HDAC8, INTS11, ELF1, APEX1, YIF1A, TTC21B, PLEKHM2, KLHL2, FBXO44, GIPC1, CASP4, THOC3, ECH1, NANS, SERPINB1, DENND4C, SH2B3, CRY1, HYOU1, MTIF2, CDC50A, SLC25A3, RUSC1,
PAK1, PPP1R15A, STAP2, POLR2E, COMMD7, NOTCH3, ZP3, NHLRC3, CLIC1, GFUS, GPATCH2, DDIT4, PAQR7, TPT1P8, ZNF274, KATNAL1, FPGT, ATP5MGL, NOP58, NDUFS4, NDUFS8, SAE1, SMIM14, CAPN12, VPS52,
PCYOX1, CHCHD10, RAB13, CBX1, RPAP1, VPS51, ANO1, CFAP298, SLC39A4, WBP11, NAA16, ALDH1A3, PYGB, ZNF426, TPM1, STK39, IFI27L2, IFT52, NUDC, ZNRD2, OAZ1, SLC1A5, RRP7A, TP53BP2, PDLIM1,
IVNS1ABP, TNFAIP2, MAPK14, SP110, FURIN, TCEAL1, MUC16, PLEKHJ1, USP10, JUP, FAM193A, EEF2, OPTN, MRPL2, ZNF740, HK1, EIF6, VAT1, NUCB1, MDK, ATXN3, WDR13, ALDOA, RDH14, KRT18,
TPT1, PSMC3, LUC7L2, GHITM, EMG1, FLOT2, DDRGK1, POLD2, IVD, NQO2, CAPN1, UTP4, JUNB, BLTP2, PLP2, CSRP1, ZFP91, PPP1R2, DHRS3, SNX1, FKRP, MYH14, TLCD5, AACS, DCAF12,
DYNC2I2, ARHGAP29, PUF60, STN1, ISG20, CHCHD2P9, RERE, EPS8L2, APOL6, CD9, EXT2, ISOC1, PPP5C, HDDC3, ADRM1, CWC25, RSL1D1, ANKRD13D, ALKBH8, RBM42, SAP30BP, PRDX5, STIM1, SLC36A4, CBLC,
FOS, SNRPC, DUSP3, ZFP36, P3H4, GRSF1, UPK3B, S100A14, SPAG7, CAPNS1, GPR108, ALDH3A2, TUBGCP3, CD55, TUBB6, NDUFB10, TIMP1, SHARPIN, RDX, UNC13D, USP22, CGN, IER2, MAPK12, FAH,
ESRRA, NMI, CLIC4, LRRFIP2, NME3, ATP5F1B, ANXA3, DSC2, FASN, MRPS17, ALDH3B1, ATP5MG, CDK16, MAP2K3, DLG3, PLEC, PEDS1, MRPL38, EEF1A1P5, H6PD, DYNC2H1, TMCO4, CRYBG2, AUP1, CLCN3,
MOK, CERS2, GRN, FASTK, CAPRIN1, BRWD3, TINAGL1, MINDY2, SCMH1, NDUFC2, APPBP2, FAM174B, TBCB, IP6K2, NACA, ARL4A, MRPS34, BCR, SLCO4A1, BABAM1, SLC25A1, DDB2, CHMP4B, CCPG1, BBLN,
CREBL2, EEF1D, BPNT1
